Organism: Mus musculus
Source: Mouse Genome Informatics, Mammalian Phenotype annotations of single-gene genotypes

Genes whose perturbation gives this phenotype (7):
- Nbn (nibrin): Nbn<tm1Zqw>/Nbn<+> PMID:14612522
- Msmb (beta-microseminoprotein): Msmb<tm1Xuan>/Msmb<tm1Xuan> PMID:15674347
- Acp3 (acid phosphatase 3): Acp3<tm1Pivi>/Acp3<tm1Pivi> PMID:24039861
- Pten (phosphatase and tensin homolog): Pten<tm1Rps>/Pten<+> PMID:9990064; Pten<tm1Rps>/Pten<+> PMID:11854455
- Eaf2 (ELL associated factor 2): Eaf2<tm1Zhow>/Eaf2<tm1Zhow> PMID:17873910; Eaf2<tm1Zhow>/Eaf2<tm1Zhow> PMID:31229879
- Nkx3-1 (NK3 homeobox 1): Nkx3-1<tm1Mms>/Nkx3-1<tm1Mms> PMID:18245377
- Ldah (lipid droplet associated hydrolase): Ldah<tm1Mrtn>/Ldah<tm1Mrtn>

Phenotype: increased prostate intraepithelial neoplasia incidence
higher than normal incidence of a non-invasive neoplastic proliferation of the epithelial cells that line the acini and the ducts of the prostate gland
Identifier: MP:0009219
Parent terms: is a increased prostate gland tumor incidence
